# mmu-miR-714

Organism: Mus musculus
Source: DIANA-TarBase v9

Targets supported by qCLASH (1):
- Plcd3 (phospholipase C, delta 3)
